Organism: Homo sapiens
Source: miEAA, NPInter mature

microRNAs (1):
- hsa-miR-545-3p

microRNA set: circ 0067934
